# initiation-specific glycolipid 1,6-alpha-mannosyltransferase activity

Organism: Candida dubliniensis CD36
Source: Gene Ontology annotations
Aspect: molecular function
Evidence codes: IEA electronic annotation

Catalysis of the transfer of an alpha-D-mannosyl residue from GDP-mannose to Man(8)GlcNAc or Man(9)GlcNAc via an alpha-(1->6)-D-mannosyl-D-mannose linkage to form Man(9)GlcNAc or Man(10)GlcNAc, respectively. This is the first step specific to the biosynthesis of the outer chain of yeast mannoproteins.

Genes annotated directly (1):
- OCH1 (Och1p): enables, IEA

Identifier: GO:0033164
Synonyms: glycolipid 6-alpha-mannosyltransferase activity
Parent terms: is a alpha-1,6-mannosyltransferase activity
